mucinous cystadenocarcinoma
Mus musculus, Alliance of Genome Resources disease annotations

A cystadenocarcinoma that derives from epithelial cells originating in glandular tissue, with a capsulated structure and mucus-producing cells.

Identifier: DOID:3603
Synonyms: mucinous cystadenocarcinomas; pseudomucinous cystadenocarcinoma
Parent terms: is a cystadenocarcinoma
Evidence codes: IEA electronic annotation

Associated genes (2):
- Lhcgr (luteinizing hormone/choriogonadotropin receptor): marker via orthology, IEA based on LHCGR (Hsa)
- Sgk1 (serum/glucocorticoid regulated kinase 1): marker via orthology, IEA based on SGK1 (Hsa)
